Organism: Xenopus tropicalis
Source: Gene Ontology annotations
Aspect: biological process
Evidence codes: IBA biological aspect of ancestor

Genes annotated directly: involved in, IBA (5):
- apoe (apolipoprotein E)
- abca1 (ATP binding cassette subfamily A member 1)
- apoa5 (apolipoprotein A5)
- apoa1 (apolipoprotein A-I)
- apoa4 (apolipoprotein A4)

GO term: phospholipid efflux
The directed movement of a phospholipid out of a cell or organelle.
Identifier: GO:0033700
Synonyms: phospholipid export
Parent terms: is a phospholipid transport
